Organism: Homo sapiens
Source: Enrichr library DisGeNET
Set type: genes associated with a disease
Resource: https://www.disgenet.org

Genes (49):
- PLK4 (polo like kinase 4)
- B9D1 (B9 domain containing 1)
- TMEM216 (transmembrane protein 216)
- TMEM67 (transmembrane protein 67)
- CSPP1 (centrosome and spindle pole associated protein 1)
- MAP2K1 (mitogen-activated protein kinase kinase 1)
- CPLANE1 (ciliogenesis and planar polarity effector complex subunit 1)
- CC2D2A (coiled-coil and C2 domain containing 2A)
- CEP104 (centrosomal protein 104)
- TUBGCP6 (tubulin gamma complex component 6)
- RPGRIP1L (RPGRIP1 like)
- CEP290 (centrosomal protein 290)
- TCTN2 (tectonic family member 2)
- ZNF423 (zinc finger protein 423)
- DHCR7 (7-dehydrocholesterol reductase)
- BRAF (B-Raf proto-oncogene, serine/threonine kinase)
- NPHP1 (nephrocystin 1)
- AHI1 (Abelson helper integration site 1)
- TMEM237 (transmembrane protein 237)
- SLC16A2 (solute carrier family 16 member 2)
- TCTN1 (tectonic family member 1)
- ARMC9 (armadillo repeat containing 9)
- PTEN (phosphatase and tensin homolog)
- KLHL7 (kelch like family member 7)
- HYLS1 (HYLS1 centriolar and ciliogenesis associated)
- INPP5E (inositol polyphosphate-5-phosphatase E)
- TMEM138 (transmembrane protein 138)
- ARL13B (ARF like GTPase 13B)
- ZNHIT3 (zinc finger HIT-type containing 3)
- MKS1 (MKS transition zone complex subunit 1)
- TUBGCP4 (tubulin gamma complex component 4)
- PIBF1 (progesterone immunomodulatory binding factor 1)
- KRAS (KRas proto-oncogene, GTPase)
- HRAS (HRas proto-oncogene, GTPase)
- MAP2K2 (mitogen-activated protein kinase kinase 2)
- KIAA0586 (KIAA0586)
- LIG4 (DNA ligase 4)
- XRCC4 (X-ray repair cross complementing 4)
- CEP41 (centrosomal protein 41)
- TMEM231 (transmembrane protein 231)
- KIF1A (kinesin family member 1A)
- MEIS2 (Meis homeobox 2)
- CD96 (CD96 molecule)
- GATA4 (GATA binding protein 4)
- SC5D (sterol-C5-desaturase)
- CEP120 (centrosomal protein 120)
- ASXL1 (ASXL transcriptional regulator 1)
- NRAS (NRAS proto-oncogene, GTPase)
- KATNIP (katanin interacting protein)

Set: Biparietal narrowing
